GO term: CDP biosynthetic process
Species: Arabidopsis thaliana
Database: Gene Ontology annotations
Description: The chemical reactions and pathways resulting in the formation of CDP, cytidine (5'-)diphosphate.
Identifier: GO:0046705
Synonyms: CDP anabolism; CDP biosynthesis; CDP formation; CDP synthesis
Parent terms: is a pyrimidine ribonucleoside diphosphate biosynthetic process; is a pyrimidine ribonucleotide biosynthetic process; is a CDP metabolic process
Aspect: biological process
Evidence codes: IBA biological aspect of ancestor

Genes annotated directly: involved in, IBA (4):
- AT3G60961 (P-loop containing nucleoside triphosphate hydrolases superfamily protein)
- PYR6 (P-loop containing nucleoside triphosphate hydrolases superfamily protein)
- AT4G25280 (P-loop containing nucleoside triphosphate hydrolases superfamily protein)
- AT3G60180 (P-loop containing nucleoside triphosphate hydrolases superfamily protein)
